Organism: Homo sapiens
Source: Harmonizome dataset PFOCR Pathway Figure Associations 2024
Set type: pathway
Association: protein-pathway associations extracted from figures in published literature
Measurement: association by literature curation

Genes (17):
AGT AMFR APOE ATF3 BMP7 ERBB2 EVX1 F11R GAB1 GNB1 HHIP LEPR LRP8 PIK3CG TFRC TGFBR1 TLR2

Gene set: PMC2729268__F2
Map of protein interactivity (binding, regulation, modification) between genes revealed to be significantly associated with bladder cancer in urothelial cell samples (Pathway Figure Optical Character Recognition, )
Study: PMC2729268
Link: https://pfocr.wikipathways.org/figures/PMC2729268__F2.html
